positive regulation of thymocyte migration
Macaca mulatta, Gene Ontology annotations

Any process that activates or increases the frequency, rate or extent of thymocyte migration.

Identifier: GO:2000412
Synonyms: positive regulation of thymic lymphocyte migration
Parent terms: is a positive regulation of T cell migration; is a regulation of thymocyte migration
Regulates: positively regulates thymocyte migration
Aspect: biological process
Evidence codes: IEA electronic annotation; ISS sequence or structural similarity

Genes annotated directly (1):
- CCR2 (C-C motif chemokine receptor 2): involved in, IEA; ISS
